# Class ii apurinic or apyrimidinic endonucleases (APENASE)

Organism: Drosophila melanogaster
Source: FlyBase gene groups

Members (3):
- CG6171 (uncharacterized protein)
- RpLP0 (Ribosomal protein LP0)
- Rrp1 (Recombination repair protein 1)

Identifier: FBgg0001458
Parent terms: subgroup of Dna endonucleases (EDNASE)
